Organism: Homo sapiens
Source: GenCC gene-disease validity submissions

Genes (1):
- TPM4 (tropomyosin 4): moderate (autosomal dominant, ClinGen) PMID:28134622 PMID:34758189

Disease: TPM4-related platelet disorder
Identifier: MONDO:0100487
